GO term: CAAX-protein geranylgeranyltransferase activity
Species: Arabidopsis thaliana
Database: Gene Ontology annotations
Description: Catalysis of the reaction: geranylgeranyl diphosphate + protein-cysteine = S-geranylgeranyl-protein + diphosphate. This reaction is the formation of a thioether linkage between the C-1 atom of the geranylgeranyl group and a cysteine residue fourth from the C-terminus of the protein. The protein substrates have the C-terminal sequence CA1A2X, where the terminal residue, X, is preferably leucine and A2 should not be aromatic. Known substrates include most g-subunits of heterotrimeric G proteins and Ras-related GTPases such as members of the Ras and Rac/Rho families.
Identifier: GO:0004662
Synonyms: geranylgeranyl-diphosphate:protein-cysteine geranyltransferase activity; geranylgeranyltransferase type I activity; GGTase-I activity; GGTaseI activity
Parent terms: is a protein geranylgeranyltransferase activity
Aspect: molecular function
Evidence codes: IBA biological aspect of ancestor; IDA direct assay; IEA electronic annotation; IMP mutant phenotype

Genes annotated directly (3):
- AT1G10095 (Protein prenylyltransferase superfamily protein): contributes to, IBA
- FTA (farnesyltransferase A): contributes to, IBA | enables, IEA
- PGGT-I (Prenyltransferase family protein): enables, IDA PMID:11500541; IMP PMID:16183844; IEA
